Organism: Mus musculus
Source: RegNetwork

Targets (57):
Acvr1, Acvr1b, Acvr1c, Cdkn1a, Cdkn2b, Col1a1, Col3a1, Col5a1, Crebbp, Cul1, Ddx5, E2f4, E2f5, Eif4enif1, Ep300, Foxh1, Gata4, Gnrhr, Hoxa13, Hoxd13, Itch, Lef1, Mapk1, Mapk3, Mecom,
Mef2a, Myc, Myod1, Pbx1, Pex6, Pitx2, Pknox1, Prdm16, Rbl1, Rbx1, Rbx1-ps, Rnf111, Runx1, Sf3b2, Skp1, Slc2a1, Smad4, Smad6, Smad7, Sp1, Tfdp1, Tgfb1, Tgfb2, Tgfb3, Tgfbr1,
Tgfbr2, Ubc, Zeb2, Zfp128, Zfyve16, Zfyve9, Zmym2

Regulator: Smad2 (SMAD family member 2)
